Organism: Homo sapiens
Source: miEAA, miRWalk GO mature

microRNAs (23):
hsa-let-7a-5p hsa-let-7e-5p hsa-let-7i-5p hsa-miR-106a-5p hsa-miR-10a-5p hsa-miR-122-5p hsa-miR-1229-3p hsa-miR-125b-5p hsa-miR-155-5p hsa-miR-16-5p hsa-miR-17-5p hsa-miR-193b-3p hsa-miR-197-3p hsa-miR-19a-3p hsa-miR-19b-3p hsa-miR-20a-5p hsa-miR-222-3p hsa-miR-30b-5p hsa-miR-30c-5p hsa-miR-340-3p hsa-miR-505-5p hsa-miR-92a-3p hsa-miR-941

microRNA set: GO0042518 negative regulation of tyrosine phosphorylation of stat3 protein
